# Choroid plexus cell, Blood vessel

Organism: Homo sapiens
Source: CellMarker 2.0
Tissue: Blood vessel
Condition: normal

Marker genes (1):
- RSPO2 (R-spondin 2): experiment (PMID 32401820)

Papers: Vascularized human cortical organoids (vOrganoids) model cortical development in vivo. PLoS biology 2020 (PMID 32401820)
